Organism: Homo sapiens
Source: miEAA, MNDR precursor

microRNAs (1):
- hsa-mir-224

microRNA set: Inner ear inflammation
